Organism: Homo sapiens
Source: Harmonizome dataset GWASdb SNP-Disease Associations
Set type: disease
Association: gene-disease associations by manual GWAS curation
Measurement: genetic association by data aggregation from genome-wide association and other genetic association studies

Genes (45):
- HLA-DPB1 (major histocompatibility complex, class II, DP beta 1)
- NAB1 (NGFI-A binding protein 1)
- IL12RB2 (interleukin 12 receptor subunit beta 2)
- TNPO3 (transportin 3)
- TNFSF15 (TNF superfamily member 15)
- SPIB (Spi-B transcription factor)
- RPL3 (ribosomal protein L3)
- CLEC16A (C-type lectin domain containing 16A)
- EXOC3L4 (exocyst complex component 3 like 4)
- RAD51B (RAD51 paralog B)
- TNFSF8 (TNF superfamily member 8)
- TIMMDC1 (translocase of inner mitochondrial membrane domain containing 1)
- TSBP1 (testis expressed basic protein 1)
- RPS6KA4 (ribosomal protein S6 kinase A4)
- ARHGAP31 (Rho GTPase activating protein 31)
- TMEM39A (transmembrane protein 39A)
- IL7R (interleukin 7 receptor)
- TNFRSF1A (TNF receptor superfamily member 1A)
- IKZF3 (IKAROS family zinc finger 3)
- DENND1B (DENN domain containing 1B)
- PRDM16 (PR/SET domain 16)
- PLCL2 (phospholipase C like 2)
- MED1 (mediator complex subunit 1)
- PRICKLE1 (prickle planar cell polarity protein 1)
- COL17A1 (collagen type XVII alpha 1 chain)
- ELMO1 (engulfment and cell motility 1)
- TP63 (tumor protein p63)
- CDK12 (cyclin dependent kinase 12)
- SDK1 (sidekick cell adhesion molecule 1)
- PLCB1 (phospholipase C beta 1)
- FBXL20 (F-box and leucine rich repeat protein 20)
- SLC17A8 (solute carrier family 17 member 8)
- PAX3 (paired box 3)
- GRIK1 (glutamate ionotropic receptor kainate type subunit 1)
- CNTN5 (contactin 5)
- GLI3 (GLI family zinc finger 3)
- MANBA (mannosidase beta)
- STAT4 (signal transducer and activator of transcription 4)
- CCDC88B (coiled-coil and HOOK domain protein 88B)
- LBH (LBH regulator of Wnt signaling pathway)
- HECTD4 (HECT domain E3 ubiquitin protein ligase 4)
- HNRNPK (heterogeneous nuclear ribonucleoprotein K)
- MACIR (macrophage immunometabolism regulator)
- MAPT (microtubule associated protein tau)
- COLEC12 (collectin subfamily member 12)

Set: primary biliary cirrhosis
A liver cirrhosis characterized by chronic and slow progressive destruction of intrahepatic bile ducts. (Human Disease Ontology, DOID_12236)
Link: http://jjwanglab.org/gwasdb/gwasdb2/gwasdb2/go_trait/DOID:12236
